# negative regulation of p38MAPK cascade

Organism: Bos taurus
Source: Gene Ontology annotations
Aspect: biological process
Evidence codes: IBA biological aspect of ancestor; IEA electronic annotation; ISS sequence or structural similarity

Any process that stops, prevents or reduces the frequency, rate or extent of p38MAPK cascade.

Genes annotated directly (5):
- CYLD (CYLD lysine 63 deubiquitinase): involved in, ISS
- DSG3 (desmoglein 3): involved in, IEA
- DUSP1 (dual specificity phosphatase 1): involved in, IBA; IEA
- DUSP10 (dual specificity phosphatase 10): involved in, IEA
- PTPN22 (protein tyrosine phosphatase non-receptor type 22): involved in, IEA

Identifier: GO:1903753
Synonyms: down regulation of p38 cascade; down regulation of p38 MAPK cascade; down regulation of p38MAPK cascade; down-regulation of p38 cascade; down-regulation of p38 MAPK cascade; down-regulation of p38MAPK cascade
Parent terms: is a negative regulation of MAPK cascade; is a regulation of p38MAPK cascade
Regulates: negatively regulates p38MAPK cascade
